Organism: Homo sapiens
Source: Enrichr library Rummagene transcription factors
Set type: gene sets mined from supplementary tables of open-access papers
Resource: https://rummagene.com/

Genes (123):
ABHD3, ADSS1, ANGEL1, ANKFY1, BRCA1, BTAF1, BTN1A1, C3AR1, CAPG, CDC42BPA, CEND1, CEP83, CFAP61, CGB1, CGB2, CGB3, CGB5, CGB7, CGB8, CIART, CNTN2, COL4A6, CRTAC1, CXCL1, CXCL2,
CXCL3, DCAF12, DNASE2B, DRD2, DUSP5, ENKUR, ENTREP1, ETS1, EXO1, FBLN5, FOXD2, FXYD2, GALNT13, GJA10, GLTP, GRAP, GRAPL, GTF2H2, GTF2H2C, GTF2H2C_2, H3-3A, H3-5, H3C13, H3C14, H3C15,
HMCES, HNMT, HTR5A, KCNH4, KLHL2, KRT75, LCK, LCN12, LHB, LMO2, MARVELD3, MT3, NCF4, NCKAP1L, NEU2, NPHS2, NUDT8, ODR4, PDE6H, PICALM, PJA2, PKN2, PKP1, PLA2G4A, PLTP,
PRB1, PRB2, PRB3, PRB4, PRH1, PRH2, PTPN9, PTPRB, QDPR, RCC1L, RETREG2, RGS2, RICTOR, RINT1, RPL29, RPS13, SCRIB, SHC1, SINHCAF, SLC22A23, SLC25A11, SLC31A2, SMARCA1, SMARCAD1, SMG6,
SNCA, SNIP1, SORBS1, STAG2, STMN3, TGM4, TNFAIP6, TOMM20, TRIM15, TRIM24, TRIO, TRMT10C, TRPM8, TSPOAP1, TUBA1C, TUBB3, ULK2, VPREB3, WWOX, WWP2, ZBTB3, ZFYVE9, ZZZ3

Gene set: PMC3644282-1471-2164-14-110-S3.xls-Contextual Gene Set Ref Can-KLF16 KLF16
Study: PMC3644282
